Organism: Macaca mulatta
Source: Gene Ontology annotations
Aspect: biological process
Evidence codes: IEA electronic annotation

Genes annotated directly: involved in, IEA (16):
HCK, LOC106993363, LOC713323, LOC715653, LOC717598, LYN, OR51A4, OR51B5, OR51E2, OR51G2, OR51M1, OR51S1, PLCG2, SYK, TFPI, TREM2

Further genes annotated to more specific terms (256):
ABCA1, ABCB4, ABHD2, ABL2, ACOD1, ADAM15, ADAM9, ADCY3, ADCY5, ADCY6, ADTRP, AHR, AKAP8, AKR1C1, ALDH1A2, ANKRD1, ANKRD13C, ANXA1, AR, ATM, ATP1A1, ATP1A2, ATP1A4, AXL, BCL10,
BPI, BRINP1, BRINP2, BRINP3, C1H1orf116, CACTIN, CALCOCO1, CASP9, CCDC62, CCL19, CCL21, CCL27, CCL28, CCR5, CCR7, CD14, CD180, CD200, CD6, CDC73, CDON, CFTR, CHMP5, CREB1, CRHBP,
CST11, CTR9, CTSG, CX3CR1, CXCL10, CXCL13, CXCL6, CXCL8, CXCL9, CYP26B1, CYP27B1, DAB2IP, DDX17, DDX5, DGAT2, DGKQ, EGFR, EPHA3, ESR1, ESR2, ESRRA, ESRRB, ESRRG, FES, FFAR2,
GFI1, GPBAR1, GPER1, GPLD1, GPR155, GSK3B, H2AZ1, HAVCR2, HMGB2, HNRNPU, HTRA2, IL10, IL18, IL1A, IL1B, IL36A, IL36B, IL36G, IL36RN, IL37, IL38, INSIG1, INSIG2, IRAK1, IRAK2,
IRAK3, IRAK4, JAK2, KAT5, KCNK10, KCNK4, KDM3A, KDM4C, KLF9, LBP, LCOR, LDLR, LDOC1, LOC699486, LOC701946, LOC708732, LOC711440, LOC722315, LPL, LRP6, LTK, LY96, MALT1, MAP4K1, MED1,
MGST1, MIMS2, MLC1, MMP8, MTDH, MYOD1, MYOG, NCOA1, NCOA3, NEDD4, NEUROD1, NFKB1, NFKBIB, NFKBIL1, NKX3-1, NLRP3, NLRP7, NOD2, NR1D1, NR1H3, NR1H4, NR2E3, NR3C1, NR3C2, NRIP1,
NUGGC, NXPE3, OSBPL7, OSR1, PADI2, PAF1, PAQR7, PAQR8, PARK7, PCK1, PCK2, PDCD4, PDK3, PDK4, PF4, PF4V1, PGR, PHB1, PID1, PLAA, PLSCR3, PLSCR4, POU4F1, POU4F2, PPARA,
PPARD, PPARGC1B, PPBP, PPM1E, PTCH1, PTGDR, PTGER2, PTGER4, PTGFR, PTK2B, PTK6, PTK7, PYCARD, RAMP3, RARA, RELA, REST, RET, RHOA, RHOXF1, RORA, RORC, RUVBL2, RWDD1, RXRA,
RXRB, RXRG, SAFB, SBNO2, SERPINE1, SFRP1, SHPK, SLC5A5, SMO, SNW1, SOX9, SPHK2, SPI1, SPP1, SRC, SSTR1, SSTR2, SSTR4, SSTR5, STAP1, STAT1, STRA8, TESC, TFAP4, TICAM1,
TLR4, TLR9, TMF1, TNFAIP3, TNFRSF1A, TNFRSF1B, TNFSF4, TNIP1, TNIP2, TNIP3, TRAF6, TRIM41, TRIP4, UBE3A, UBR5, UCP1, URI1, VDR, VIM, VPS54, WBP2, WNT5A, WNT7B, XBP1, ZC3H12A,
ZDHHC7, ZFP36, ZFP36L1, ZFP36L2, ZMIZ1, ZNF703

GO term: cellular response to lipid
Any process that results in a change in state or activity of a cell (in terms of movement, secretion, enzyme production, gene expression, etc.) as a result of a lipid stimulus.
Identifier: GO:0071396
Parent terms: is a response to lipid; is a cellular response to chemical stimulus
Child terms with annotated genes: cellular response to sterol (12); cellular response to lipopolysaccharide (100); cellular response to retinoic acid (27); cellular response to vitamin D (6); cellular response to prostaglandin stimulus (14); cellular response to steroid hormone stimulus (74); cellular response to estradiol stimulus (21); cellular response to testosterone stimulus (2); cellular response to fatty acid (16); cellular response to triglyceride (1); cellular response to lipid hydroperoxide (1); cellular response to bile acid (4); cellular response to forskolin (7); cellular response to phorbol 13-acetate 12-myristate (3)
